# adult fruitless aSP-g (male) neuron

Organism: Drosophila melanogaster
Source: Alliance of Genome Resources curated wild-type expression

Adult fruitless aSP-g neuron of the male. There are approximately 13 of these cells per hemisphere (Cachero et al., 2010).

Genes expressed here (2):
- fru (fruitless): (adult stage, immunohistochemistry) PMID:24440391; (adult stage, in situ reporter) PMID:18786359; 1 more
- Tk (Tachykinin): (adult stage, in situ reporter) PMID:24439378; (adult stage, immunohistochemistry) PMID:24439378

Identifier: FBbt:00110601
Synonyms: adult male fruitless aSP6 neuron; male aSP-g neuron; male aSP3b2 neuron
Parent terms: is a adult fruitless aSP-g neuron; part of male organism
